Leptospira borgpetersenii serovar Hardjo-bovis str. L550: curated Gene Ontology annotations
Source: UniProt-GOA
Evidence codes: ISS sequence or structural similarity

glycine-tRNA ligase activity (molecular function, GO:0004820)
- glyQS (Glycine--tRNA ligase): enables, ISS

protein dimerization activity (molecular function, GO:0046983)
- glyQS: enables, ISS
